Organism: Caenorhabditis elegans
Source: WormBase phenotype annotations

Genes whose perturbation gives this phenotype (9):
- bub-1 (Mitotic checkpoint serine/threonine-protein kinase bub-1): (allele) WBPaper00033465
- col-99 (Cuticle collagen 99;Putative cuticle collagen 99): (allele) WBPaper00053867
- coq-1 (All trans-polyprenyl-diphosphate synthase PDSS1): (RNAi) WBPaper00036704
- dpl-1 (Transcription factor dpl-1): (RNAi) WBPaper00004635
- lin-5 (Spindle apparatus protein lin-5): (allele) WBPaper00000008
- nid-1 (Nidogen): (RNAi) WBPaper00003979
- pad-2 (GDP-fucose protein O-fucosyltransferase 2): (RNAi) WBPaper00024260
- rig-6 (Contactin rig-6): (RNAi) WBPaper00041705
- unc-36 (Voltage-dependent calcium channel unc-36): (allele) WB:WBVar00143063; (allele) WB:WBVar00143195

Further genes annotated to more specific terms (91):
asd-2, B0041.5, B0041.8, C03E10.3, C17F3.1, C37A5.11, C48E7.7, capg-1, cdh-4, ced-1, ceh-13, ceh-99, ckr-1, cpn-1, cup-2, D2007.2, delm-2, dex-1, dhs-9, dig-1, drp-1, dsbn-1, eak-6, egl-15, epg-8,
F26B1.8, F26E4.5, F34H10.1, F47B3.1, F47B3.6, F47G4.14, fbxb-93, fzo-1, grl-22, ham-3, hmg-3, K06A4.15, klu-2, lbp-5, lem-3, let-355, let-526, lin-59, lpd-3, mdt-18, mdt-21, nas-5, pde-6, pqn-20, pry-1,
rnp-6, rpl-17, sax-7, set-25, slc-25A42, smd-1, strd-1, sur-2, syx-16, T04C9.2, T08B2.12, T15D6.9, T24D1.3, T28A8.3, ten-1, trpp-8, unc-101, unc-13, unc-3, unc-40, unc-5, unc-55, unc-6, unc-71, unc-73,
unc-95, W03A5.1, W03D8.8, wwp-1, Y105E8B.9, Y106G6A.4, Y106G6H.8, Y18D10A.21, Y34D9A.3, Y37H9A.1, Y55D5A.1, Y56A3A.2, ZC581.9, zfr-1, zig-3, zig-4

Phenotype: ventral nerve cord development variant
Variations in any process whose specific outcome is the development and/or maintenance of the ventral nerve cord.
Identifier: WBPhenotype:0000515
Parent terms: is a neuropil development variant
Child terms with annotated genes: ventral cord patterning variant (84); ventral nerve cord maintenance variant (8)
